regulation of fungal-type cell wall biogenesis
Candida dubliniensis CD36, Gene Ontology annotations

Any process that modulates the process in which a cell wall is synthesized, aggregates, and bonds together. The fungal-type cell wall contains beta-glucan and may contain chitin.

Identifier: GO:0032995
Parent terms: is a regulation of cellular component biogenesis; is a regulation of cell wall organization or biogenesis
Regulates: regulates fungal-type cell wall biogenesis
Child terms with annotated genes: regulation of fungal-type cell wall (1->3)-alpha-glucan biosynthetic process (3); regulation of fungal-type cell wall beta-glucan biosynthetic process (2)
Aspect: biological process
Evidence codes: IEA electronic annotation

Genes annotated directly (2):
- CBK1 (serine/threonine protein kinase): acts upstream of or within, IEA
- RHO1 (Rho family GTPase): acts upstream of or within, IEA

Further genes annotated to more specific terms (3):
PKC1, RHO2, ROM2
